# pigment cell differentiation

Organism: Rattus norvegicus
Source: Gene Ontology annotations
Aspect: biological process
Evidence codes: IEA electronic annotation; ISO sequence orthology

The process in which a relatively unspecialized cell acquires the specialized features of a pigmented cell, such as a melanocyte.

Genes annotated directly (1):
- Cd63 (Cd63 molecule): involved in, IEA; ISO

Further genes annotated to more specific terms (31):
- Sod2 (superoxide dismutase 2)
- Lrmda (leucine rich melanocyte differentiation associated)
- Cited1 (Cbp/p300 interacting transactivator with ED-rich tail 1)
- Mef2c (myocyte enhancer factor 2C)
- Ednrb (endothelin receptor type B)
- Adamts20 (ADAM metallopeptidase with thrombospondin type 1 motif, 20)
- Bcl2 (BCL2, apoptosis regulator)
- Bloc1s5 (biogenesis of lysosomal organelles complex 1 subunit 5)
- Ap3d1 (adaptor related protein complex 3 subunit delta 1)
- Rab27a (RAB27A, member RAS oncogene family)
- Enpp1 (ectonucleotide pyrophosphatase/phosphodiesterase 1)
- Kit (KIT proto-oncogene receptor tyrosine kinase)
- Ankrd27 (ankyrin repeat domain 27)
- Sox10 (SRY-box transcription factor 10)
- Rab38 (RAB38, member RAS oncogene family)
- Mreg (melanoregulin)
- Bloc1s3 (biogenesis of lysosomal organelles complex-1, subunit 3)
- Myo5a (myosin VA)
- Mlph (melanophilin)
- Ap1m1 (adaptor related protein complex 1 subunit mu 1)
- Ap1g1 (adaptor related protein complex 1 subunit gamma 1)
- Hps1 (HPS1, biogenesis of lysosomal organelles complex 3 subunit 1)
- Edn3 (endothelin 3)
- Oca2 (OCA2 melanosomal transmembrane protein)
- Olr59 (olfactory receptor 59)
- Tyrp1 (tyrosinase-related protein 1)
- Gli3 (GLI family zinc finger 3)
- Hps4 (HPS4, biogenesis of lysosomal organelles complex 3 subunit 2)
- Adamts9 (ADAM metallopeptidase with thrombospondin type 1 motif, 9)
- Bloc1s6 (biogenesis of lysosomal organelles complex 1 subunit 6)
- Mitf (melanocyte inducing transcription factor)

Identifier: GO:0050931
Synonyms: chromatophore differentiation; pigmented cell differentiation
Parent terms: is a cell differentiation; part of developmental pigmentation
Child terms with annotated genes: melanocyte differentiation (20); pigment granule maturation (10); erythrophore differentiation (1); pigment cell development (2)
